Organism: Mus musculus
Source: Alliance of Genome Resources curated wild-type expression
Aspect: anatomical structure

Genes expressed here (85):
- Aff2 (AF4/FMR2 family, member 2): (TS17, RNA in situ) PMID:9467002
- Angpt2 (angiopoietin 2): (TS19, RT-PCR) PMID:19164599
- Atp5f1a (ATP synthase F1 subunit alpha): (TS19, RT-PCR) PMID:19164599
- Bmp2 (bone morphogenetic protein 2): (TS19, RT-PCR) PMID:19164599
- Bmp4 (bone morphogenetic protein 4): (TS19, RT-PCR) PMID:19164599; (TS17, RNA in situ) PMID:15680353
- Casr (calcium-sensing receptor): (TS19, RT-PCR) PMID:19164599
- Ccl21a (C-C motif chemokine ligand 21 (serine)): (TS19, immunohistochemistry) PMID:19164599; (TS19, RT-PCR) PMID:19164599
- Ccl21b (C-C motif chemokine ligand 21B (leucine)): (TS19, immunohistochemistry) PMID:19164599; (TS19, RT-PCR) PMID:19164599
- Ccl21c: (TS19, RT-PCR) PMID:19164599; (TS19, immunohistochemistry) PMID:19164599
- Ccl25 (C-C motif chemokine ligand 25): (TS19, immunohistochemistry) PMID:19164599; (TS19, RT-PCR) PMID:19164599
- Cd44 (CD44 antigen): (TS16, immunohistochemistry) PMID:10631184
- Cks2 (CDC28 protein kinase regulatory subunit 2): (TS19, RT-PCR) PMID:19164599
- Cyp26a1 (cytochrome P450, family 26, subfamily a, polypeptide 1): (TS17, RNA in situ) PMID:10354487
- Daam1 (dishevelled associated activator of morphogenesis 1): (TS15, RNA in situ) PMID:15533824; (TS17, RNA in situ) PMID:15533824
- Dll1 (delta like canonical Notch ligand 1): (TS19, RT-PCR) PMID:19164599
- Dll4 (delta like canonical Notch ligand 4): (TS19, RT-PCR) PMID:19164599
- Edn1 (endothelin 1): (TS15, RNA in situ) PMID:9449664
- Eef1g (eukaryotic translation elongation factor 1 gamma): (TS19, RT-PCR) PMID:19164599
- Elovl2 (ELOVL fatty acid elongase 2): (TS19, RT-PCR) PMID:19164599
- Esrp1 (epithelial splicing regulatory protein 1): (TS17, RNA in situ) PMID:23233200
- Etv5 (ets variant 5): (TS15, RNA in situ) PMID:11578874
- Eya1 (EYA transcriptional coactivator and phosphatase 1): (TS17, RNA in situ) PMID:17382312; (TS17, RNA in situ) PMID:19235731
- Fgf10 (fibroblast growth factor 10): (TS19, RT-PCR) PMID:19164599
- Fgf3 (fibroblast growth factor 3): (TS17, RNA in situ) PMID:7635047
- Fgf7 (fibroblast growth factor 7): (TS19, RT-PCR) PMID:19164599
- Fgfr2 (fibroblast growth factor receptor 2): (TS19, RT-PCR) PMID:19164599
- Foxi3 (forkhead box I3): (TS15, RNA in situ) PMID:15376323; (TS17, RNA in situ) PMID:15376323
- Foxn1 (forkhead box N1): (TS19, RNA in situ) PMID:17382312; (TS19, RNA in situ) PMID:19918778; 1 more
- Gad1 (glutamate decarboxylase 1): (TS15, RNA in situ) PMID:11178105
- Gata3 (GATA binding protein 3): (TS15, RNA in situ) PMID:22087235; (TS15, RNA in situ) PMID:29197504
- Gcm2 (glial cells missing homolog 2): (TS15, RNA in situ) PMID:11335122; (TS19, RNA in situ) PMID:11335122; 8 more
- Glmn (glomulin, FKBP associated protein): (TS17, RNA in situ) PMID:15053987
- Hnrnpf (heterogeneous nuclear ribonucleoprotein F): (TS19, RT-PCR) PMID:19164599
- Hoxa3 (homeobox A3): (TS17, RNA in situ) PMID:17382312; (TS17, RNA in situ) PMID:7635047
- Hoxb1 (homeobox B1): (TS15, RNA in situ) PMID:1983472
- Igf1 (insulin-like growth factor 1): (TS19, RT-PCR) PMID:19164599
- Igf1r (insulin-like growth factor I receptor): (TS19, RT-PCR) PMID:19164599
- Igf2 (insulin-like growth factor 2): (TS19, RT-PCR) PMID:19164599
- Il7 (interleukin 7): (TS19, RT-PCR) PMID:19164599
- Irs4 (insulin receptor substrate 4): (TS19, RT-PCR) PMID:19164599
- Isl1 (ISL1 transcription factor, LIM/homeodomain): (TS15, RNA in situ) PMID:22087235; (TS17, RNA in situ) PMID:22087235
- Itga6 (integrin alpha 6): (TS16, RT-PCR) PMID:7621877; (TS18, RT-PCR) PMID:7621877
- Itgb1 (integrin beta 1 (fibronectin receptor beta)): (TS16, RT-PCR) PMID:7621877; (TS18, RT-PCR) PMID:7621877
- Itgb4 (integrin beta 4): (TS18, RT-PCR) PMID:7621877; (TS16, RT-PCR) PMID:7621877
- Mafb (MAF bZIP transcription factor B): (TS19, RT-PCR) PMID:19164599
- Mir205hg (Mir205 host gene): (TS19, RNA in situ) PMID:30982661
- Mpzl2 (myelin protein zero-like 2): (TS17, RNA in situ) PMID:17362876; (TS19, RNA in situ) PMID:17362876
- Mvb12b (multivesicular body subunit 12B): (TS19, RT-PCR) PMID:19164599
- Ndufv1 (NADH:ubiquinone oxidoreductase core subunit V1): (TS19, RT-PCR) PMID:19164599
- Nedd4 (neural precursor cell expressed, developmentally down-regulated 4): (TS19, RT-PCR) PMID:19164599
- Neurod1 (neurogenic differentiation 1): (TS19, RT-PCR) PMID:19164599
- Nkx2-6 (NK2 homeobox 6): (TS16, RNA in situ) PMID:10733590
- Osr2 (odd-skipped related 2): (TS19, RNA in situ) PMID:11520675
- Pax1 (paired box 1): (TS19, RT-PCR) PMID:19164599; (TS15, RNA in situ) PMID:20230268; 14 more
- Pax9 (paired box 9): (TS19, RNA in situ) PMID:7649395; (TS17, RNA in situ) PMID:7649395; 4 more
- Pbx1 (pre B cell leukemia homeobox 1): (TS19, RT-PCR) PMID:19164599
- Pdgfra (platelet derived growth factor receptor, alpha polypeptide): (TS19, RT-PCR) PMID:19164599
- Pla2g7 (phospholipase A2, group VII (platelet-activating factor acetylhydrolase, plasma)): (TS19, RT-PCR) PMID:19164599
- Plet1 (placenta expressed transcript 1): (TS15, RNA in situ) PMID:18195351; (TS17, RNA in situ) PMID:17576135
- Prl8a2 (prolactin family 8, subfamily a, member 2): (TS19, RT-PCR) PMID:19164599
- Ptch1 (patched 1): (TS17, RNA in situ) PMID:17382312
- Pth (parathyroid hormone): (TS19, RT-PCR) PMID:19164599
- Ptpn18 (protein tyrosine phosphatase, non-receptor type 18): (TS19, RT-PCR) PMID:19164599
- Ptprc (protein tyrosine phosphatase receptor type C): (TS18, immunohistochemistry) PMID:10631184
- Rarb (retinoic acid receptor, beta): (TS19, RT-PCR) PMID:19164599
- Rhob (ras homolog family member B): (TS17, RNA in situ) PMID:10906464
- Rhox4b (reproductive homeobox 4B): (TS17, RNA in situ) PMID:14648851; (TS16, RNA in situ) PMID:14648851
- Sema3d (sema domain, immunoglobulin domain (Ig), short basic domain, secreted, (semaphorin) 3D): (TS17, RNA in situ) PMID:18489001; (TS15, knock-in reporter) PMID:30979723
- Sema3f (sema domain, immunoglobulin domain (Ig), short basic domain, secreted, (semaphorin) 3F): (TS17, RNA in situ) PMID:18489001
- Shh (sonic hedgehog signaling molecule): (TS17, RNA in situ) PMID:15680353; (TS17, RNA in situ) PMID:17382312
- Sox3 (SRY (sex determining region Y)-box 3): (TS17, RNA in situ) PMID:16167084
- Sp5 (trans-acting transcription factor 5): (TS17, RNA in situ) PMID:11231070
- Spink8 (serine peptidase inhibitor, Kazal type 8): (TS19, RT-PCR) PMID:19164599
- Tbata (thymus, brain and testes associated): (TS19, RNA in situ) PMID:19918778
- Tbx1 (T-box 1): (TS16, knock-in reporter) PMID:11971873; (TS17, knock-in reporter) PMID:11971873; 2 more
- Tecr (trans-2,3-enoyl-CoA reductase): (TS19, RT-PCR) PMID:19164599
- Vgll2 (vestigial like family member 2): (TS15, RNA in situ) PMID:20230268; (TS15, RNA in situ) PMID:14516696
- Wnt10a (WNT family member 10A): (TS19, RT-PCR) PMID:19164599
- Wnt10b (WNT family member 10B): (TS19, RT-PCR) PMID:19164599
- Wnt11 (WNT family member 11): (TS19, RT-PCR) PMID:19164599
- Wnt3 (WNT family member 3): (TS19, RT-PCR) PMID:19164599
- Wnt4 (WNT family member 4): (TS19, RT-PCR) PMID:19164599
- Wnt7a (WNT family member 7A): (TS19, RT-PCR) PMID:19164599
- Wnt7b (WNT family member 7B): (TS19, RT-PCR) PMID:19164599
- Zfp9 (zinc finger protein 9): (TS19, RT-PCR) PMID:19164599

Further genes annotated to more specific terms (9):
Cdkn1a, Fgf15, Fgf4, Fgf8, Foxg1, Nkx2-5, Nog, Prrx2, Sox2

Structure: 3rd branchial pouch
Identifier: EMAPA:16586
Parent terms: is a branchial pouch; part of 3rd branchial arch
Child terms with annotated genes: 3rd branchial pouch endoderm (29)
